Organism: Arabidopsis thaliana
Source: Gene Ontology annotations
Aspect: biological process
Further genes annotated only to more specific terms: 1851
Evidence codes: IBA biological aspect of ancestor; IEA electronic annotation; TAS traceable author statement

Genes annotated directly (4):
- IWS2 (Transcription elongation factor (TFIIS) family protein): involved in, IBA
- UBP14 (ubiquitin-specific protease 14): involved in, IEA
- INT2 (inositol transporter 2): acts upstream of or within, TAS PMID:20230529
- IWS1 (Transcription elongation factor (TFIIS) family protein): involved in, IBA

GO term: signaling
The entirety of a process in which information is transmitted within a biological system. This process begins with an active signal and ends when a cellular response has been triggered.
Identifier: GO:0023052
Synonyms: biological signaling; signaling process; signalling
Parent terms: is a regulation of biological process
Child terms with annotated genes: signal transduction (1816); cell-cell signaling (80)
